microRNA set: Ralgapb
Species: Mus musculus
Database: miEAA, miRTarBase mature

microRNAs (3):
mmu-miR-15a-5p, mmu-miR-324-3p, mmu-miR-34b-5p
